ESCRT III complex disassembly
Macaca mulatta, Gene Ontology annotations

The disaggregation of an ESCRT III complex into its constituent components.

Identifier: GO:1904903
Parent terms: is a ESCRT complex disassembly
Aspect: biological process
Evidence codes: IEA electronic annotation

Genes annotated directly (1):
- VPS4B (vacuolar protein sorting 4 homolog B): involved in, IEA
